Organism: Bos taurus
Source: Gene Ontology annotations
Aspect: cellular component
Evidence codes: IEA electronic annotation; ISS sequence or structural similarity

Genes annotated directly (2):
- F2RL1 (F2R like trypsin receptor 1): located in, IEA; ISS
- RAB25 (RAB25, member RAS oncogene family): located in, ISS; IEA

Genes annotated directly: located in, IEA (7):
- ARRB1 (arrestin beta 1)
- BBS5 (Bardet-Biedl syndrome 5)
- MAPK3 (mitogen-activated protein kinase 3)
- MSN (moesin)
- MYOZ1 (myozenin 1)
- PLA2G6 (phospholipase A2 group VI)
- RAF1 (Raf-1 proto-oncogene, serine/threonine kinase)

Further genes annotated to more specific terms (1):
LOC132344293

GO term: pseudopodium
A temporary protrusion or retractile process of a cell, associated with flowing movements of the protoplasm, and serving for locomotion and feeding.
Identifier: GO:0031143
Synonyms: pseudopod; pseudopodial protrusion
Parent terms: is a plasma membrane bounded cell projection
Child terms with annotated genes: pseudopodium membrane (2)
